Organism: Mus musculus
Source: MSigDB 2026.2.Mm, Mammalian Phenotype Ontology

Members (9):
- Akap12 (A kinase anchor protein 12)
- Arrb1 (arrestin, beta 1)
- Cox14 (cytochrome c oxidase assembly protein 14)
- Igf1 (insulin-like growth factor 1)
- Myh6 (myosin, heavy polypeptide 6, cardiac muscle, alpha)
- Obscn (obscurin, cytoskeletal calmodulin and titin-interacting RhoGEF)
- Pde1a (phosphodiesterase 1A, calmodulin-dependent)
- Plau (plasminogen activator, urokinase)
- Slc8a1 (solute carrier family 8 (sodium/calcium exchanger), member 1)

Set: MP_INCREASED_HEART_LEFT_VENTRICLE_MUSCLE_CONTRACTILITY
greater than the normal ability of the heart left ventricle muscle to shorten or to develop increased tension, often measured by ventricular ejection fraction volume
Exact source: MP:0031635
